Organism: Danio rerio
Source: Alliance of Genome Resources disease annotations
Evidence codes: IEA electronic annotation

Associated genes (5):
- fyna (FYN proto-oncogene, Src family tyrosine kinase a): implicated via orthology, IEA based on Fyn (Mmu)
- ctcf (CCCTC-binding factor (zinc finger protein)): implicated via orthology, IEA based on CTCF (Hsa)
- ddx5 (DEAD-box helicase 5): marker via orthology, IEA based on DDX5 (Hsa)
- knstrn (kinetochore localized astrin (SPAG5) binding protein): implicated via orthology, IEA based on KNSTRN (Hsa)
- fynb (FYN proto-oncogene, Src family tyrosine kinase b): implicated via orthology, IEA based on Fyn (Mmu)

Further genes annotated to more specific terms (4):
- nlrb5 (NOD-like receptor family B, member 5)
- nlrp1 (NLR family pyrin domain containing 1)
- tgfbr1a (transforming growth factor, beta receptor 1 a)
- tgfbr1b (transforming growth factor, beta receptor 1 b)

Disease: skin squamous cell carcinoma
A skin carcinoma that has material basis in squamous cells.
Identifier: DOID:3151
Synonyms: cutaneous squamous cell carcinoma; epidermoid skin carcinoma; spinous cell carcinoma; squamous cell carcinoma of skin
Parent terms: is a squamous cell carcinoma; is a skin carcinoma
Child terms with annotated genes: keratoacanthoma (4)
